Disease: primary ovarian insufficiency 13
Species: Rattus norvegicus
Database: Rat Genome Database disease ontology annotations
Description: A primary ovarian insufficiency that has material basis in homozygous mutation in the MSH5 gene on chromosome 6p21.
Identifier: DOID:0080870
Synonyms: POF13; premature ovarian failure 13
Parent terms: is a autosomal recessive disease; is a primary ovarian insufficiency
Evidence codes: ISO sequence orthology; ISS sequence or structural similarity

Genes annotated directly (1):
- Msh5 (mutS homolog 5): ISO from OMIM; ISS from MouseDO
